Organism: Homo sapiens
Source: Harmonizome dataset NURSA Protein Complexes
Set type: protein complex
Association: protein-protein complex associations by identification of protein in complex recovered using IP-MS
Measurement: protein complex by immuno-precipitation followed by mass spectrometry

Genes (85):
ACTG1 ATG16L1 C4B CCT4 CCT8 CDC5L CHRNA1 CUL4A DAB2 DCAF6 DCD DDB1 DDX17 DDX39A EEF1A2 EPRS1 FLNA GABPA GEMIN5 GTF2I GTF2IRD1 HECTD3 HSPA1B HSPA2 HSPA5
HSPA6 HSPA8 ILF2 KIRREL2 LMNA MKI67 NBEA NPM1 NUCLEOLIN NUMA1 PBRM1 PCBP1 POLDIP3 POLR1E PPP2R3B PPP4C PPP4R2 PPP4R3A PPP4R3B RBBP7 RCN1 RFC4 RIF1 RPL10A RPL11
RPL22 RPL7A RPLP2 RPS13 RPS3 RPS8 RUVBL1 RUVBL2 SF3B3 SMARCE1 SMDT1 SPACA7 STS TARDBP TCOF1 THSD1 TOP2A TOP2B TP53BP1 TPR TRMT1 TUBA1C TUBA3E TUBB TUBB2A
TUBB4B TUBB6 TXN U2AF1 UBA52 USP1 USP28 VIM WDR48 ZZEF1

Gene list: BL7613 (IQWD1)
